Transcription factor: WRKY18 (AT4G31800) (part 3 of 5)
Species: Arabidopsis thaliana
Database: AGRIS AtRegNet

DAP-seq targets, PMID 27203113, continued:
AT3G29800, AT3G29820, AT3G29830, AT3G29970, AT3G30150, AT3G30200, AT3G30211, AT3G30212, AT3G30250, AT3G30300, AT3G30335, AT3G30380, AT3G30405, AT3G30410, AT3G30430, AT3G30460, AT3G30685, AT3G30705, AT3G30724, AT3G30733, AT3G30740, AT3G30747, AT3G30770, AT3G30778, AT3G30835,
AT3G30875, AT3G31023, AT3G31373, AT3G31425, AT3G32043, AT3G32047, AT3G32050, AT3G32115, AT3G32435, AT3G32904, AT3G32917, AT3G33030, AT3G33055, AT3G33058, AT3G33103, AT3G33118, AT3G33130, AT3G33136, AT3G33154, AT3G33163, AT3G33187, AT3G33201, AT3G33530, AT3G33565, AT3G39935,
AT3G41761, AT3G41979, AT3G42050, AT3G42083, AT3G42100, AT3G42110, AT3G42150, AT3G42160, AT3G42180, AT3G42190, AT3G42230, AT3G42255, AT3G42280, AT3G42353, AT3G42386, AT3G42535, AT3G42645, AT3G42723, AT3G42770, AT3G42780, AT3G42786, AT3G42791, AT3G42796, AT3G42803, AT3G42830,
AT3G42850, AT3G42900, AT3G42910, AT3G42916, AT3G42922, AT3G42970, AT3G42980, AT3G43020, AT3G43110, AT3G43180, AT3G43240, AT3G43352, AT3G43402, AT3G43420, AT3G43510, AT3G43540, AT3G43570, AT3G43572, AT3G43610, AT3G43623, AT3G43670, AT3G43710, AT3G43715, AT3G43740, AT3G43825,
AT3G43826, AT3G43830, AT3G43835, AT3G43840, AT3G43850, AT3G43867, AT3G43890, AT3G43955, AT3G43980, AT3G44005, AT3G44020, AT3G44060, AT3G44093, AT3G44096, AT3G44100, AT3G44150, AT3G44180, AT3G44205, AT3G44220, AT3G44240, AT3G44261, AT3G44267, AT3G44280, AT3G44326, AT3G44330,
AT3G44370, AT3G44380, AT3G44400, AT3G44410, AT3G44420, AT3G44425, AT3G44510, AT3G44610, AT3G44630, AT3G44710, AT3G44718, AT3G44757, AT3G44770, AT3G44783, AT3G44798, AT3G44805, AT3G44810, AT3G44840, AT3G44950, AT3G44970, AT3G44980, AT3G45050, AT3G45093, AT3G45180, AT3G45200,
AT3G45210, AT3G45245, AT3G45260, AT3G45330, AT3G45390, AT3G45410, AT3G45420, AT3G45430, AT3G45440, AT3G45460, AT3G45660, AT3G45670, AT3G45680, AT3G45690, AT3G45700, AT3G45740, AT3G45755, AT3G45770, AT3G45790, AT3G45851, AT3G45880, AT3G45910, AT3G45935, AT3G45990, AT3G46080,
AT3G46110, AT3G46140, AT3G46190, AT3G46206, AT3G46220, AT3G46270, AT3G46280, AT3G46310, AT3G46350, AT3G46370, AT3G46385, AT3G46420, AT3G46430, AT3G46450, AT3G46540, AT3G46600, AT3G46616, AT3G46668, AT3G46680, AT3G46700, AT3G46730, AT3G46750, AT3G46760, AT3G46840, AT3G46850,
AT3G46911, AT3G46930, AT3G46950, AT3G46960, AT3G46990, AT3G47000, AT3G47040, AT3G47070, AT3G47090, AT3G47100, AT3G47110, AT3G47150, AT3G47210, AT3G47230, AT3G47250, AT3G47330, AT3G47370, AT3G47380, AT3G47400, AT3G47410, AT3G47490, AT3G47510, AT3G47530, AT3G47540, AT3G47543,
AT3G47560, AT3G47580, AT3G47590, AT3G47610, AT3G47630, AT3G47670, AT3G47800, AT3G47830, AT3G47875, AT3G47910, AT3G47940, AT3G47965, AT3G47980, AT3G48020, AT3G48030, AT3G48070, AT3G48080, AT3G48115, AT3G48140, AT3G48180, AT3G48195, AT3G48200, AT3G48205, AT3G48208, AT3G48237,
AT3G48344, AT3G48380, AT3G48400, AT3G48420, AT3G48440, AT3G48460, AT3G48480, AT3G48490, AT3G48570, AT3G48600, AT3G48630, AT3G48640, AT3G48650, AT3G48660, AT3G48710, AT3G48745, AT3G48760, AT3G48770, AT3G48820, AT3G48860, AT3G48880, AT3G48900, AT3G48960, AT3G48980, AT3G49055,
AT3G49080, AT3G49100, AT3G49190, AT3G49200, AT3G49210, AT3G49220, AT3G49270, AT3G49300, AT3G49305, AT3G49330, AT3G49340, AT3G49350, AT3G49370, AT3G49400, AT3G49440, AT3G49520, AT3G49550, AT3G49610, AT3G49640, AT3G49645, AT3G49650, AT3G49668, AT3G49744, AT3G49770, AT3G49790,
AT3G49810, AT3G49930, AT3G49950, AT3G49960, AT3G49980, AT3G50020, AT3G50030, AT3G50040, AT3G50050, AT3G50120, AT3G50123, AT3G50130, AT3G50150, AT3G50160, AT3G50170, AT3G50180, AT3G50190, AT3G50200, AT3G50210, AT3G50230, AT3G50280, AT3G50300, AT3G50340, AT3G50350, AT3G50370,
AT3G50376, AT3G50380, AT3G50540, AT3G50590, AT3G50610, AT3G50620, AT3G50640, AT3G50650, AT3G50651, AT3G50710, AT3G50764, AT3G50850, AT3G50860, AT3G50880, AT3G50925, AT3G50990, AT3G51000, AT3G51070, AT3G51075, AT3G51120, AT3G51130, AT3G51140, AT3G51180, AT3G51210, AT3G51230,
AT3G51238, AT3G51265, AT3G51270, AT3G51290, AT3G51330, AT3G51340, AT3G51350, AT3G51360, AT3G51370, AT3G51440, AT3G51450, AT3G51530, AT3G51540, AT3G51570, AT3G51620, AT3G51690, AT3G51710, AT3G51750, AT3G51760, AT3G51890, AT3G51940, AT3G51950, AT3G51990, AT3G52003, AT3G52030,
AT3G52072, AT3G52100, AT3G52105, AT3G52110, AT3G52120, AT3G52170, AT3G52210, AT3G52250, AT3G52260, AT3G52302, AT3G52330, AT3G52470, AT3G52480, AT3G52490, AT3G52510, AT3G52520, AT3G52527, AT3G52535, AT3G52550, AT3G52630, AT3G52700, AT3G52748, AT3G52765, AT3G52800, AT3G52860,
AT3G52870, AT3G52900, AT3G52920, AT3G52950, AT3G53010, AT3G53040, AT3G53100, AT3G53140, AT3G53190, AT3G53270, AT3G53310, AT3G53330, AT3G53380, AT3G53390, AT3G53400, AT3G53402, AT3G53440, AT3G53470, AT3G53490, AT3G53550, AT3G53560, AT3G53590, AT3G53600, AT3G53630, AT3G53690,
AT3G53775, AT3G53810, AT3G53840, AT3G53890, AT3G53950, AT3G53980, AT3G54060, AT3G54100, AT3G54190, AT3G54270, AT3G54290, AT3G54360, AT3G54366, AT3G54400, AT3G54410, AT3G54440, AT3G54450, AT3G54460, AT3G54500, AT3G54520, AT3G54530, AT3G54630, AT3G54680, AT3G54740, AT3G54780,
AT3G54790, AT3G54800, AT3G54830, AT3G54880, AT3G54930, AT3G54940, AT3G54970, AT3G54980, AT3G55070, AT3G55080, AT3G55160, AT3G55190, AT3G55230, AT3G55300, AT3G55350, AT3G55410, AT3G55430, AT3G55470, AT3G55550, AT3G55590, AT3G55605, AT3G55640, AT3G55672, AT3G55677, AT3G55690,
AT3G55720, AT3G55735, AT3G55780, AT3G55790, AT3G55840, AT3G55870, AT3G55920, AT3G55940, AT3G55960, AT3G56050, AT3G56140, AT3G56200, AT3G56210, AT3G56275, AT3G56300, AT3G56310, AT3G56320, AT3G56360, AT3G56370, AT3G56390, AT3G56408, AT3G56410, AT3G56460, AT3G56470, AT3G56550,
AT3G56610, AT3G56720, AT3G56730, AT3G56750, AT3G56760, AT3G56770, AT3G56870, AT3G56880, AT3G56890, AT3G56930, AT3G57020, AT3G57100, AT3G57110, AT3G57120, AT3G57157, AT3G57160, AT3G57170, AT3G57200, AT3G57220, AT3G57280, AT3G57340, AT3G57350, AT3G57400, AT3G57450, AT3G57460,
AT3G57470, AT3G57480, AT3G57540, AT3G57570, AT3G57580, AT3G57630, AT3G57640, AT3G57700, AT3G57730, AT3G57740, AT3G57780, AT3G57790, AT3G57800, AT3G57820, AT3G57840, AT3G57850, AT3G57890, AT3G57900, AT3G57940, AT3G57950, AT3G57958, AT3G57970, AT3G57990, AT3G58000, AT3G58020,
AT3G58050, AT3G58090, AT3G58130, AT3G58140, AT3G58220, AT3G58240, AT3G58250, AT3G58280, AT3G58300, AT3G58330, AT3G58370, AT3G58390, AT3G58410, AT3G58420, AT3G58510, AT3G58520, AT3G58530, AT3G58580, AT3G58600, AT3G58610, AT3G58630, AT3G58640, AT3G58670, AT3G58720, AT3G58760,
AT3G58770, AT3G58820, AT3G58860, AT3G58877, AT3G58880, AT3G58890, AT3G58910, AT3G58920, AT3G58930, AT3G58940, AT3G58975, AT3G58980, AT3G59000, AT3G59020, AT3G59070, AT3G59080, AT3G59110, AT3G59130, AT3G59150, AT3G59200, AT3G59230, AT3G59260, AT3G59300, AT3G59310, AT3G59320,
AT3G59330, AT3G59340, AT3G59350, AT3G59440, AT3G59455, AT3G59470, AT3G59570, AT3G59590, AT3G59610, AT3G59620, AT3G59650, AT3G59730, AT3G59740, AT3G59750, AT3G59765, AT3G59780, AT3G59845, AT3G59880, AT3G59940, AT3G59980, AT3G60110, AT3G60150, AT3G60170, AT3G60200, AT3G60210,
AT3G60245, AT3G60260, AT3G60286, AT3G60310, AT3G60318, AT3G60328, AT3G60370, AT3G60410, AT3G60420, AT3G60440, AT3G60450, AT3G60470, AT3G60480, AT3G60510, AT3G60520, AT3G60540, AT3G60590, AT3G60670, AT3G60680, AT3G60690, AT3G60710, AT3G60730, AT3G60750, AT3G60760, AT3G60800,
AT3G60860, AT3G60920, AT3G60940, AT3G60961, AT3G60965, AT3G60972, AT3G60980, AT3G61010, AT3G61117, AT3G61118, AT3G61160, AT3G61198, AT3G61240, AT3G61270, AT3G61300, AT3G61310, AT3G61340, AT3G61389, AT3G61390, AT3G61410, AT3G61545, AT3G61610, AT3G61660, AT3G61670, AT3G61690,
AT3G61700, AT3G61715, AT3G61720, AT3G61763, AT3G61770, AT3G61800, AT3G61810, AT3G61820, AT3G61825, AT3G61840, AT3G61950, AT3G62000, AT3G62010, AT3G62050, AT3G62070, AT3G62080, AT3G62097, AT3G62110, AT3G62140, AT3G62180, AT3G62200, AT3G62220, AT3G62240, AT3G62260, AT3G62270,
AT3G62280, AT3G62330, AT3G62350, AT3G62360, AT3G62380, AT3G62422, AT3G62450, AT3G62455, AT3G62500, AT3G62510, AT3G62580, AT3G62630, AT3G62640, AT3G62650, AT3G62735, AT3G62780, AT3G62840, AT3G62850, AT3G62860, AT3G62900, AT3G62960, AT3G62988, AT3G62990, AT3G63052, AT3G63070,
AT3G63095, AT3G63210, AT3G63233, AT3G63240, AT3G63270, AT3G63320, AT3G63380, AT3G66654, AT4G00005, AT4G00160, AT4G00165, AT4G00200, AT4G00238, AT4G00300, AT4G00342, AT4G00390, AT4G00500, AT4G00560, AT4G00580, AT4G00610, AT4G00700, AT4G00750, AT4G00752, AT4G00755, AT4G00780,
AT4G00810, AT4G00840, AT4G00872, AT4G00895, AT4G00905, AT4G00955, AT4G00990, AT4G01090, AT4G01110, AT4G01130, AT4G01170, AT4G01245, AT4G01270, AT4G01280, AT4G01328, AT4G01380, AT4G01460, AT4G01515, AT4G01610, AT4G01670, AT4G01730, AT4G01740, AT4G01780, AT4G01810, AT4G01860,
AT4G01865, AT4G01870, AT4G01890, AT4G01915, AT4G01960, AT4G01990, AT4G02030, AT4G02055, AT4G02100, AT4G02120, AT4G02140, AT4G02170, AT4G02190, AT4G02220, AT4G02230, AT4G02250, AT4G02325, AT4G02340, AT4G02370, AT4G02400, AT4G02405, AT4G02410, AT4G02420, AT4G02425, AT4G02450,
AT4G02480, AT4G02540, AT4G02555, AT4G02610, AT4G02650, AT4G02655, AT4G02660, AT4G02720, AT4G02733, AT4G02740, AT4G02820, AT4G02830, AT4G02850, AT4G02900, AT4G02920, AT4G02940, AT4G02950, AT4G03010, AT4G03020, AT4G03113, AT4G03120, AT4G03150, AT4G03165, AT4G03200, AT4G03230,
AT4G03250, AT4G03260, AT4G03285, AT4G03300, AT4G03340, AT4G03364, AT4G03380, AT4G03420, AT4G03440, AT4G03460, AT4G03470, AT4G03480, AT4G03500, AT4G03505, AT4G03565, AT4G03570, AT4G03820, AT4G03824, AT4G03827, AT4G03880, AT4G03965, AT4G04090, AT4G04145, AT4G04190, AT4G04200,
AT4G04296, AT4G04313, AT4G04320, AT4G04340, AT4G04404, AT4G04410, AT4G04426, AT4G04440, AT4G04480, AT4G04530, AT4G04614, AT4G04670, AT4G04730, AT4G04745, AT4G04750, AT4G04925, AT4G04940, AT4G04960, AT4G04972, AT4G04985, AT4G04990, AT4G05018, AT4G05053, AT4G05060, AT4G05145,
AT4G05170, AT4G05260, AT4G05310, AT4G05360, AT4G05380, AT4G05460, AT4G05475, AT4G05490, AT4G05497, AT4G05510, AT4G05523, AT4G05631, AT4G05632, AT4G06479, AT4G06481, AT4G06530, AT4G06534, AT4G06536, AT4G06541, AT4G06547, AT4G06549, AT4G06551, AT4G06553, AT4G06556, AT4G06594,
AT4G06608, AT4G06619, AT4G06632, AT4G06646, AT4G06658, AT4G06676, AT4G06682, AT4G06700, AT4G06702, AT4G06750, AT4G07031, AT4G07332, AT4G07470, AT4G07475, AT4G07510, AT4G07521, AT4G07605, AT4G07742, AT4G07760, AT4G07800, AT4G07840, AT4G07915, AT4G07940, AT4G08028, AT4G08096,
AT4G08097, AT4G08107, AT4G08110, AT4G08130, AT4G08145, AT4G08160, AT4G08230, AT4G08250, AT4G08263, AT4G08310, AT4G08330, AT4G08340, AT4G08351, AT4G08360, AT4G08370, AT4G08450, AT4G08455, AT4G08490, AT4G08540, AT4G08555, AT4G08570, AT4G08596, AT4G08691, AT4G08730, AT4G08765,
AT4G08790, AT4G08850, AT4G08860, AT4G08953, AT4G08995, AT4G09060, AT4G09090, AT4G09110, AT4G09120, AT4G09130, AT4G09160, AT4G09170, AT4G09190, AT4G09300, AT4G09340, AT4G09425, AT4G09450, AT4G09452, AT4G09480, AT4G09500, AT4G09540, AT4G09560, AT4G09620, AT4G09644, AT4G09670,
AT4G09690, AT4G09731, AT4G09750, AT4G09770, AT4G09780, AT4G09784, AT4G09850, AT4G09870, AT4G09875, AT4G09880, AT4G09940, AT4G10000, AT4G10050, AT4G10060, AT4G10080, AT4G10130, AT4G10140, AT4G10150, AT4G10160, AT4G10170, AT4G10220, AT4G10290, AT4G10300, AT4G10320, AT4G10390,
AT4G10450, AT4G10490, AT4G10500, AT4G10507, AT4G10520, AT4G10540, AT4G10613, AT4G10630, AT4G10650, AT4G10680, AT4G10690, AT4G10720, AT4G10730, AT4G10780, AT4G10810, AT4G10890, AT4G10925, AT4G10950, AT4G10980, AT4G11000, AT4G11030, AT4G11120, AT4G11160, AT4G11170, AT4G11190,
AT4G11200, AT4G11216, AT4G11230, AT4G11270, AT4G11290, AT4G11300, AT4G11310, AT4G11320, AT4G11340, AT4G11385, AT4G11450, AT4G11500, AT4G11521, AT4G11540, AT4G11550, AT4G11560, AT4G11580, AT4G11610, AT4G11630, AT4G11670, AT4G11680, AT4G11690, AT4G11750, AT4G11790, AT4G11870,
AT4G11900, AT4G11940, AT4G11945, AT4G11950, AT4G11970, AT4G12000, AT4G12060, AT4G12065, AT4G12115, AT4G12150, AT4G12160, AT4G12180, AT4G12270, AT4G12275, AT4G12360, AT4G12370, AT4G12423, AT4G12450, AT4G12490, AT4G12540, AT4G12650, AT4G12710, AT4G12735, AT4G12740, AT4G12750,
AT4G12790, AT4G12820, AT4G12840, AT4G12870, AT4G13010, AT4G13070, AT4G13120, AT4G13190, AT4G13220, AT4G13266, AT4G13330, AT4G13360, AT4G13370, AT4G13440, AT4G13442, AT4G13455, AT4G13495, AT4G13500, AT4G13540, AT4G13550, AT4G13590, AT4G13615, AT4G13630, AT4G13680, AT4G13690,
AT4G13720, AT4G13730, AT4G13760, AT4G13790, AT4G13820, AT4G13840, AT4G13860, AT4G13968, AT4G13970, AT4G14060, AT4G14145, AT4G14160, AT4G14165, AT4G14190, AT4G14226, AT4G14230, AT4G14240, AT4G14270, AT4G14280, AT4G14290, AT4G14330, AT4G14342, AT4G14360, AT4G14368, AT4G14370,
AT4G14385, AT4G14390, AT4G14403, AT4G14420, AT4G14450, AT4G14480, AT4G14548, AT4G14600, AT4G14610, AT4G14620, AT4G14622, AT4G14740, AT4G14746, AT4G14780, AT4G14805, AT4G14819, AT4G14840, AT4G14920, AT4G14980, AT4G14990, AT4G15000, AT4G15030, AT4G15050, AT4G15053, AT4G15070,
AT4G15080, AT4G15260, AT4G15270, AT4G15420, AT4G15430, AT4G15450, AT4G15475, AT4G15520, AT4G15545, AT4G15563, AT4G15660, AT4G15720, AT4G15730, AT4G15740, AT4G15755, AT4G15775, AT4G15885, AT4G15960, AT4G15970, AT4G15975, AT4G16030, AT4G16070, AT4G16080, AT4G16141, AT4G16146,
AT4G16155, AT4G16162, AT4G16190, AT4G16195, AT4G16220, AT4G16230, AT4G16260, AT4G16330, AT4G16355, AT4G16400, AT4G16410, AT4G16490, AT4G16540, AT4G16560, AT4G16563, AT4G16580, AT4G16610, AT4G16630, AT4G16640, AT4G16650, AT4G16660, AT4G16670, AT4G16680, AT4G16745, AT4G16750,
AT4G16765, AT4G16790, AT4G16810, AT4G16830, AT4G16835, AT4G16840, AT4G16850, AT4G16870, AT4G16892, AT4G16920, AT4G16930, AT4G16935, AT4G16960, AT4G17020, AT4G17080, AT4G17100, AT4G17250, AT4G17310, AT4G17410, AT4G17420, AT4G17440, AT4G17540, AT4G17565, AT4G17580, AT4G17590,
AT4G17610, AT4G17612, AT4G17620, AT4G17650, AT4G17660, AT4G17670, AT4G17690, AT4G17700, AT4G17720, AT4G17790, AT4G17830, AT4G17900, AT4G17940, AT4G17990, AT4G18000, AT4G18060, AT4G18070, AT4G18080, AT4G18090, AT4G18180, AT4G18205, AT4G18230, AT4G18250, AT4G18255, AT4G18280,
AT4G18282, AT4G18320, AT4G18340, AT4G18375, AT4G18425, AT4G18465, AT4G18490, AT4G18501, AT4G18540, AT4G18570, AT4G18630, AT4G18660, AT4G18670, AT4G18692, AT4G18740, AT4G18815, AT4G18900, AT4G18940, AT4G19045, AT4G19060, AT4G19140, AT4G19160, AT4G19190, AT4G19220, AT4G19239,
AT4G19360, AT4G19370, AT4G19400, AT4G19440, AT4G19480, AT4G19500, AT4G19510, AT4G19520, AT4G19550, AT4G19570, AT4G19590, AT4G19633, AT4G19645, AT4G19720, AT4G19740, AT4G19820, AT4G19865, AT4G19902, AT4G19925, AT4G19930, AT4G19970, AT4G19985, AT4G20000, AT4G20006, AT4G20040,
AT4G20080, AT4G20220, AT4G20250, AT4G20300, AT4G20320, AT4G20365, AT4G20390, AT4G20420, AT4G20460, AT4G20470, AT4G20480, AT4G20730, AT4G20770, AT4G20800, AT4G20820, AT4G20830, AT4G20880, AT4G20920, AT4G20930, AT4G20970, AT4G21020, AT4G21170, AT4G21192, AT4G21213, AT4G21250,
AT4G21323, AT4G21630, AT4G21640, AT4G21650, AT4G21700, AT4G21720, AT4G21730, AT4G21745, AT4G21770, AT4G21780, AT4G21820, AT4G21880, AT4G21890, AT4G21902, AT4G21910, AT4G21920, AT4G21930, AT4G22020, AT4G22030, AT4G22040, AT4G22065, AT4G22170, AT4G22190, AT4G22217, AT4G22240,
AT4G22290, AT4G22305, AT4G22310, AT4G22360, AT4G22370, AT4G22390, AT4G22400, AT4G22470, AT4G22490, AT4G22505, AT4G22580, AT4G22592, AT4G22610, AT4G22620, AT4G22630, AT4G22635, AT4G22640, AT4G22650, AT4G22720, AT4G22730, AT4G22740, AT4G22754, AT4G22760, AT4G22800, AT4G22810,
AT4G22820, AT4G22830, AT4G22840, AT4G22850, AT4G22870, AT4G22940, AT4G22960, AT4G22980, AT4G22990, AT4G23000, AT4G23030, AT4G23050, AT4G23090, AT4G23215, AT4G23271, AT4G23340, AT4G23360, AT4G23364, AT4G23470, AT4G23500, AT4G23510, AT4G23515, AT4G23520, AT4G23540, AT4G23580,
AT4G23610, AT4G23670, AT4G23680, AT4G23720, AT4G23730, AT4G23760, AT4G23820, AT4G23870, AT4G23885, AT4G23910, AT4G23915, AT4G23950, AT4G23960, AT4G23970, AT4G24015, AT4G24060, AT4G24090, AT4G24130, AT4G24140, AT4G24160, AT4G24170, AT4G24175, AT4G24265, AT4G24290, AT4G24300,
AT4G24310, AT4G24320, AT4G24350, AT4G24410, AT4G24420, AT4G24480, AT4G24530, AT4G24550, AT4G24600, AT4G24610, AT4G24630, AT4G24652, AT4G24710, AT4G24730, AT4G24780, AT4G24805, AT4G24830, AT4G24840, AT4G24920, AT4G24970, AT4G25020, AT4G25030, AT4G25070, AT4G25090, AT4G25160,
AT4G25170, AT4G25210, AT4G25235, AT4G25300, AT4G25330, AT4G25370, AT4G25400, AT4G25410, AT4G25435, AT4G25510, AT4G25580, AT4G25585, AT4G25620, AT4G25670, AT4G25672, AT4G25690, AT4G25692, AT4G25740, AT4G25790, AT4G25870, AT4G25900, AT4G25920, AT4G25940, AT4G26010, AT4G26020,
AT4G26055, AT4G26120, AT4G26130, AT4G26170, AT4G26190, AT4G26210, AT4G26240, AT4G26255, AT4G26290, AT4G26375, AT4G26380, AT4G26385, AT4G26400, AT4G26480, AT4G26483, AT4G26540, AT4G26542, AT4G26550, AT4G26630, AT4G26660, AT4G26710, AT4G26800, AT4G26810, AT4G26830, AT4G26910,
AT4G26940, AT4G26950, AT4G26960, AT4G26980, AT4G26990, AT4G27020, AT4G27052, AT4G27120, AT4G27220, AT4G27250, AT4G27270, AT4G27290, AT4G27300, AT4G27340, AT4G27360, AT4G27400, AT4G27435, AT4G27560, AT4G27585, AT4G27590, AT4G27610, AT4G27620, AT4G27640, AT4G27657, AT4G27660,
AT4G27740, AT4G27810, AT4G27840, AT4G27852, AT4G27875, AT4G27890, AT4G27980, AT4G28030, AT4G28070, AT4G28080, AT4G28088, AT4G28100, AT4G28140, AT4G28160, AT4G28170, AT4G28180, AT4G28230, AT4G28240, AT4G28260, AT4G28310, AT4G28330, AT4G28340, AT4G28350, AT4G28380, AT4G28440,
AT4G28450, AT4G28460, AT4G28550, AT4G28650, AT4G28690, AT4G28703, AT4G28706, AT4G28800, AT4G28815, AT4G28830, AT4G28890, AT4G28900, AT4G28930, AT4G28940, AT4G28990, AT4G29000, AT4G29020, AT4G29030, AT4G29090, AT4G29250, AT4G29260, AT4G29270, AT4G29390, AT4G29420, AT4G29440,
AT4G29450, AT4G29548, AT4G29560, AT4G29590, AT4G29620, AT4G29750, AT4G29770, AT4G29780, AT4G29790, AT4G29870, AT4G29920, AT4G29930, AT4G29980, AT4G30000, AT4G30010, AT4G30020, AT4G30030, AT4G30060, AT4G30072, AT4G30090, AT4G30130, AT4G30150, AT4G30180, AT4G30310, AT4G30350,
AT4G30380, AT4G30410, AT4G30490, AT4G30500, AT4G30640, AT4G30650, AT4G30780, AT4G30790, AT4G30825, AT4G30840, AT4G30872, AT4G30880, AT4G30900, AT4G30910, AT4G30940, AT4G30993, AT4G31000, AT4G31020, AT4G31100, AT4G31150, AT4G31170, AT4G31210, AT4G31230, AT4G31265, AT4G31280,
AT4G31310, AT4G31320, AT4G31350, AT4G31398, AT4G31430, AT4G31441, AT4G31460, AT4G31530, AT4G31620, AT4G31650, AT4G31660, AT4G31680, AT4G31760, AT4G31860, AT4G31875, AT4G31930, AT4G31960, AT4G31985, AT4G32000, AT4G32030, AT4G32105, AT4G32110, AT4G32140, AT4G32240, AT4G32265,
AT4G32290, AT4G32295, AT4G32340, AT4G32360, AT4G32375, AT4G32440, AT4G32460, AT4G32470, AT4G32510, AT4G32560, AT4G32620, AT4G32630, AT4G32640, AT4G32680, AT4G32700, AT4G32750, AT4G32820, AT4G32860, AT4G32870, AT4G32915, AT4G32920, AT4G32924, AT4G32960, AT4G32970, AT4G32990,
AT4G33040, AT4G33060, AT4G33080, AT4G33100, AT4G33140, AT4G33150, AT4G33160, AT4G33170, AT4G33180, AT4G33400, AT4G33420, AT4G33440, AT4G33480, AT4G33550, AT4G33565, AT4G33585, AT4G33620, AT4G33730, AT4G33740, AT4G33770, AT4G33780, AT4G33800, AT4G33810, AT4G33820, AT4G33830,
AT4G33865, AT4G33890, AT4G33905, AT4G33910, AT4G33920, AT4G33945, AT4G33970, AT4G33980, AT4G34103, AT4G34150, AT4G34170, AT4G34180, AT4G34270, AT4G34290, AT4G34310, AT4G34320, AT4G34330, AT4G34332, AT4G34400, AT4G34412, AT4G34420, AT4G34480, AT4G34500, AT4G34550, AT4G34600,
AT4G34660, AT4G34750, AT4G34810, AT4G34880, AT4G34950, AT4G34960, AT4G35025, AT4G35070, AT4G35080, AT4G35110, AT4G35130, AT4G35140, AT4G35150, AT4G35160, AT4G35240, AT4G35270, AT4G35295, AT4G35380, AT4G35500, AT4G35510, AT4G35589, AT4G35660, AT4G35670, AT4G35690, AT4G35720,
AT4G35733, AT4G35785, AT4G35840, AT4G35880, AT4G35905, AT4G35940, AT4G35985, AT4G35987, AT4G36120, AT4G36130, AT4G36140, AT4G36150, AT4G36180, AT4G36210, AT4G36230, AT4G36268, AT4G36270, AT4G36370, AT4G36390, AT4G36430, AT4G36500, AT4G36510, AT4G36515, AT4G36520, AT4G36530,
AT4G36550, AT4G36600, AT4G36610, AT4G36648, AT4G36660, AT4G36680, AT4G36700, AT4G36750, AT4G36770, AT4G36791, AT4G36820, AT4G36850, AT4G36860, AT4G36945, AT4G36960, AT4G36970, AT4G36980, AT4G37022, AT4G37100, AT4G37180, AT4G37220, AT4G37230, AT4G37250, AT4G37290, AT4G37380,
AT4G37480, AT4G37483, AT4G37550, AT4G37553, AT4G37560, AT4G37570, AT4G37620, AT4G37685, AT4G37690, AT4G37700, AT4G37710, AT4G37820, AT4G37860, AT4G37895, AT4G38030, AT4G38040, AT4G38050, AT4G38070, AT4G38080, AT4G38100, AT4G38140, AT4G38215, AT4G38225, AT4G38260, AT4G38350,
AT4G38380, AT4G38410, AT4G38495, AT4G38545, AT4G38550, AT4G38650, AT4G38660, AT4G38710, AT4G38760, AT4G38810, AT4G38860, AT4G38890, AT4G39050, AT4G39060, AT4G39110, AT4G39130, AT4G39170, AT4G39235, AT4G39270, AT4G39280, AT4G39320, AT4G39380, AT4G39420, AT4G39530, AT4G39570,
AT4G39580, AT4G39610, AT4G39672, AT4G39760, AT4G39780, AT4G39790, AT4G39795, AT4G39830, AT4G39840, AT4G39860, AT4G39880, AT4G39900, AT4G39930, AT4G39952, AT4G39955, AT4G39970, AT4G40000, AT4G40042, AT4G40050, AT4G40065, AT4G40070, AT5G01020, AT5G01030, AT5G01090, AT5G01110,
AT5G01130, AT5G01150, AT5G01160, AT5G01175, AT5G01200, AT5G01225, AT5G01230, AT5G01280, AT5G01300, AT5G01320, AT5G01350, AT5G01380, AT5G01390, AT5G01542, AT5G01570, AT5G01610, AT5G01650, AT5G01660, AT5G01670, AT5G01710, AT5G01712, AT5G01715, AT5G01732, AT5G01734, AT5G01750,
AT5G01760, AT5G01849, AT5G01850, AT5G01890, AT5G01950, AT5G01960, AT5G01970, AT5G01980, AT5G02060, AT5G02070, AT5G02180, AT5G02220, AT5G02230, AT5G02240, AT5G02420, AT5G02520, AT5G02540, AT5G02550, AT5G02615, AT5G02650, AT5G02670, AT5G02680, AT5G02690, AT5G02710, AT5G02740,
AT5G02860, AT5G02870, AT5G02890, AT5G02950, AT5G02970, AT5G03010, AT5G03020, AT5G03100, AT5G03110, AT5G03120, AT5G03140, AT5G03230, AT5G03320, AT5G03360, AT5G03370, AT5G03380, AT5G03390, AT5G03420, AT5G03430, AT5G03435, AT5G03490, AT5G03495, AT5G03550, AT5G03560, AT5G03580,
AT5G03610, AT5G03620, AT5G03640, AT5G03660, AT5G03668, AT5G03700, AT5G03750, AT5G03795, AT5G03837, AT5G03880, AT5G03890, AT5G03900, AT5G03905, AT5G03990, AT5G04000, AT5G04010, AT5G04020, AT5G04047, AT5G04070, AT5G04250, AT5G04270, AT5G04310, AT5G04320, AT5G04390, AT5G04420,
AT5G04440, AT5G04550, AT5G04650, AT5G04690, AT5G04730, AT5G04780, AT5G04800, AT5G04810, AT5G04840, AT5G04960, AT5G04980, AT5G05010, AT5G05050, AT5G05070, AT5G05090, AT5G05100, AT5G05113, AT5G05120, AT5G05140, AT5G05180, AT5G05190, AT5G05200, AT5G05240, AT5G05250, AT5G05300,
AT5G05310, AT5G05320, AT5G05330, AT5G05360, AT5G05400, AT5G05420, AT5G05430, AT5G05570, AT5G05640, AT5G05720, AT5G05820, AT5G05830, AT5G05880, AT5G06110, AT5G06125, AT5G06190, AT5G06280, AT5G06330, AT5G06360, AT5G06370, AT5G06450, AT5G06470, AT5G06480, AT5G06490, AT5G06520,
AT5G06540, AT5G06550, AT5G06560, AT5G06570, AT5G06580, AT5G06660, AT5G06670, AT5G06700, AT5G06740, AT5G06750, AT5G06800, AT5G06865, AT5G06930, AT5G06940, AT5G06970, AT5G06980, AT5G06990, AT5G07040, AT5G07090, AT5G07140, AT5G07150, AT5G07170, AT5G07310, AT5G07315, AT5G07322,
AT5G07330, AT5G07340, AT5G07360, AT5G07380, AT5G07400, AT5G07410, AT5G07430, AT5G07571, AT5G07580, AT5G07590, AT5G07610, AT5G07620, AT5G07630, AT5G07640, AT5G07710, AT5G07730, AT5G07770, AT5G07790, AT5G07800, AT5G07820, AT5G07850, AT5G07860, AT5G07910, AT5G07940, AT5G07970,
AT5G08010, AT5G08060, AT5G08075, AT5G08090, AT5G08180, AT5G08220, AT5G08230, AT5G08240, AT5G08250, AT5G08270, AT5G08300, AT5G08305, AT5G08310, AT5G08350, AT5G08390, AT5G08430, AT5G08440, AT5G08480, AT5G08500, AT5G08505, AT5G08540, AT5G08570, AT5G08630, AT5G08650, AT5G08660,
AT5G08670, AT5G08680, AT5G08690, AT5G08780, AT5G09290, AT5G09300, AT5G09370, AT5G09430, AT5G09460, AT5G09461, AT5G09462, AT5G09463, AT5G09480, AT5G09540, AT5G09620, AT5G09655, AT5G09670, AT5G09672, AT5G09700, AT5G09710, AT5G09720, AT5G09760, AT5G09820, AT5G09840, AT5G09850,
AT5G09876, AT5G09880, AT5G09890, AT5G09940, AT5G09960, AT5G09976, AT5G10010, AT5G10020, AT5G10110, AT5G10150, AT5G10290, AT5G10310, AT5G10400, AT5G10410, AT5G10460, AT5G10560, AT5G10630, AT5G10660, AT5G10695, AT5G10710, AT5G10760, AT5G10770, AT5G10800, AT5G10820, AT5G10830,
AT5G10920, AT5G11000, AT5G11010, AT5G11027, AT5G11070, AT5G11080, AT5G11090, AT5G11140, AT5G11242, AT5G11250, AT5G11290, AT5G11310, AT5G11325, AT5G11330, AT5G11340, AT5G11350, AT5G11360, AT5G11416, AT5G11420, AT5G11460, AT5G11470, AT5G11475, AT5G11480, AT5G11490, AT5G11500,
AT5G11560, AT5G11570, AT5G11600, AT5G11660, AT5G11710, AT5G11720, AT5G11780, AT5G11810, AT5G11830, AT5G11840, AT5G11850, AT5G11880, AT5G11930, AT5G11940, AT5G11960, AT5G11970, AT5G11990, AT5G12000, AT5G12060, AT5G12150, AT5G12220, AT5G12240, AT5G12260, AT5G12300, AT5G12340,
AT5G12410, AT5G12420, AT5G12470, AT5G12850, AT5G12880, AT5G12910, AT5G12920, AT5G12930, AT5G12940, AT5G12960, AT5G13130, AT5G13140, AT5G13181, AT5G13225, AT5G13250, AT5G13260, AT5G13340, AT5G13350, AT5G13370, AT5G13380, AT5G13400, AT5G13500, AT5G13520, AT5G13560, AT5G13590
